Organism: Mus musculus
Source: Mouse Genome Informatics, Mammalian Phenotype annotations of single-gene genotypes

Genes whose perturbation gives this phenotype (18):
- Alkbh1 (alkB homolog 1, histone H2A dioxygenase): Alkbh1<tm1Klng>/Alkbh1<tm1Klng> PMID:21072209
- Ccd (cleidocranial dysplasia): Ccd/Ccd<+> PMID:8270769
- Dlx5 (distal-less homeobox 5): Dlx5/Dlx6<tm1Levi>/Dlx5/Dlx6<tm1Levi> PMID:12434331
- Dlx6 (distal-less homeobox 6): Dlx5/Dlx6<tm1Levi>/Dlx5/Dlx6<tm1Levi> PMID:12434331
- Hoxa1 (homeobox A1): Hoxa1<tm1Ipc>/Hoxa1<tm1Ipc> PMID:1680563
- Lmx1a (LIM homeobox transcription factor 1 alpha): Lmx1a<dr-J>/Lmx1a<dr-J> PMID:10842066
- Lmx1b (LIM homeobox transcription factor 1 beta): Lmx1b<tm1Rjo>/Lmx1b<tm1Rjo> PMID:9664684
- Mbtd1 (mbt domain containing 1): Mbtd1<tm1Homy>/Mbtd1<tm1Homy> PMID:21252303
- Mmp14 (matrix metallopeptidase 14 (membrane-inserted)): Mmp14<tm1Hbh>/Mmp14<tm1Hbh> PMID:10520996
- Mn1 (Mn1 proto-oncogene, transcriptional regulator): Mn1<tm1Ecz>/Mn1<tm1Ecz> PMID:15870292
- Nog (noggin): Nog<tm1Amc>/Nog<tm1Amc> PMID:11330864
- Pex2 (peroxisomal biogenesis factor 2): Pex2<tm1Plf>/Pex2<tm1Plf> PMID:9382874
- Pgap1 (post-GPI attachment to proteins 1): Pgap1<m1Nisw>/Pgap1<m1Nisw> PMID:23213481
- Pign (phosphatidylinositol glycan anchor biosynthesis, class N): Pign<m1Nisw>/Pign<m1Nisw> PMID:23213481
- Ptch1 (patched 1): Ptch1<dl>/Ptch1<dl> PMID:23897749; Ptch1<dl>/Ptch1<tm1Mps> PMID:23897749
- Runx2 (runt related transcription factor 2): Runx2<tm1Kish>/Runx2<+> PMID:9182763
- Sp3 (trans-acting transcription factor 3): Sp3<tm1Sus>/Sp3<tm1Sus> PMID:11472836
- Sp8 (trans-acting transcription factor 8): Sp8<tm1Smb>/Sp8<tm1Smb> PMID:23872235

Further genes annotated to more specific terms (32):
Alx1 Apaf1 Bmp1 Bmper Cacna1s Chuk Dkk1 Dnmt3b Fgfr3 Foxc2 Gja1 Gtf2ird1 Hectd1 Hhat Mnt Msx2 Nell1 Npr2 Prkra Psip1 Rps6ka3 Sc5d Scube1 Shh Ski
Spry2 Tbx1 Tcof1 Tfap2a Tgfb2 Twist1 Wdr19

Phenotype: abnormal interparietal bone morphology
any structural anomaly of the bone of the cranium that lies above and anterior to the occipital bone in some mammals
Identifier: MP:0000077
Parent terms: is a abnormal neurocranium morphology
Child terms with annotated genes: absent interparietal bone (10); small interparietal bone (22); enlarged interparietal bone (7)
